Phenotype: Ophthalmoplegia
Organism: Homo sapiens
Source: Human Phenotype Ontology gene annotations
Paralysis of one or more extraocular muscles that are responsible for eye movements.
Identifier: HP:0000602
Synonyms: Eye muscle paralysis; Paralysis of extraocular eye movement
Parent terms: is a Ophthalmoparesis
Child terms with annotated genes: External ophthalmoplegia (80); Supranuclear ophthalmoplegia (5); Progressive ophthalmoplegia (1); Total ophthalmoplegia (8); Internal ophthalmoplegia (3); Internuclear ophthalmoplegia (1)

Genes with this phenotype in their diseases (221):
- SUCLA2 (succinate-CoA ligase ADP-forming subunit beta): mitochondrial DNA depletion syndrome, encephalomyopathic form with methylmalonic aciduria (OMIM:612073)
- CHRNE: congenital myasthenic syndrome 4B (OMIM:616324, 4/4)
- ZNF513: Retinitis pigmentosa (ORPHA:791, frequent)
- PROM1: Retinitis pigmentosa (ORPHA:791, frequent)
- SMARCB1: Meningioma (ORPHA:2495, occasional)
- MAP3K20 (mitogen-activated protein kinase kinase kinase 20): Congenital fiber-type disproportion myopathy (ORPHA:2020, occasional)
- PRPF4 (pre-mRNA splicing tri-snRNP complex factor PRPF4): Retinitis pigmentosa (ORPHA:791, frequent)
- ARL6: Retinitis pigmentosa (ORPHA:791, frequent)
- ATP5PO: Isolated ATP synthase deficiency (ORPHA:254913, very rare)
- DHX37: neurodevelopmental disorder with brain anomalies and with or without vertebral or cardiac anomalies (OMIM:618731, 1/5)
- SMARCE1: Meningioma (ORPHA:2495, occasional)
- MT-CO1: MELAS syndrome (OMIM:540000)
- CERKL: Retinitis pigmentosa (ORPHA:791, frequent)
- IARS2: Leigh syndrome (ORPHA:506, frequent)
- FSCN2: Retinitis pigmentosa (ORPHA:791, frequent)
- SCAPER: Retinitis pigmentosa (ORPHA:791, frequent)
- SCN4A: Myotonia permanens (ORPHA:99735, occasional); Acetazolamide-responsive myotonia (ORPHA:99736, occasional); congenital myopathy 22A, classic (OMIM:620351, 2/5); 1 more
- IFT140: Retinitis pigmentosa (ORPHA:791, frequent)
- TMEM216: Retinitis pigmentosa (ORPHA:791, frequent)
- MT-TL2: MELAS syndrome (OMIM:540000)
- CISD2: Wolfram syndrome (ORPHA:3463, occasional)
- WFS1: Wolfram syndrome (ORPHA:3463, occasional)
- IFT88: Retinitis pigmentosa (ORPHA:791, frequent)
- RBP3: Retinitis pigmentosa (ORPHA:791, frequent)
- PMPCA (peptidase, mitochondrial processing subunit alpha): Autosomal recessive cerebelloparenchymal disorder type 3 (ORPHA:1170, occasional)
- RNU6-8: Retinitis pigmentosa (ORPHA:791, frequent)
- RRM2B: Autosomal dominant progressive external ophthalmoplegia (ORPHA:254892, frequent)
- NRAS: linear nevus sebaceous syndrome (OMIM:163200, occasional)
- ROM1: Retinitis pigmentosa (ORPHA:791, frequent)
- MT-TS1: MELAS syndrome (OMIM:540000)
- OPA1: optic atrophy with or without deafness, ophthalmoplegia, myopathy, ataxia, and neuropathy (OMIM:125250); Autosomal dominant optic atrophy, classic form (ORPHA:98673, frequent)
- PCARE: Retinitis pigmentosa (ORPHA:791, frequent)
- HKDC1: Retinitis pigmentosa (ORPHA:791, frequent)
- KIAA1549: Retinitis pigmentosa (ORPHA:791, frequent)
- CHRND: congenital myasthenic syndrome 3B (OMIM:616322, 1/1)
- NDUFV1: mitochondrial complex I deficiency, nuclear type 4 (OMIM:618225)
- MT-ND1: MELAS syndrome (OMIM:540000)
- CRB1: Retinitis pigmentosa (ORPHA:791, frequent)
- IFT43: Retinitis pigmentosa (ORPHA:791, frequent)
- MT-TQ: MELAS syndrome (OMIM:540000)
- REV3L: Moebius syndrome (ORPHA:570, very frequent)
- PRPF8: Retinitis pigmentosa (ORPHA:791, frequent)
- MYH2 (myosin heavy chain 2): myopathy, proximal, and ophthalmoplegia (OMIM:605637, 1/1)
- ABCB7: X-linked sideroblastic anemia with ataxia (OMIM:301310, 5/5)
- MT-ND6: MELAS syndrome (OMIM:540000)
- GUCA1B: Retinitis pigmentosa (ORPHA:791, frequent)
- CC2D2A: Retinitis pigmentosa (ORPHA:791, frequent)
- SBF1: Charcot-Marie-Tooth disease type 4B3 (OMIM:615284, occasional)
- KIZ: Retinitis pigmentosa (ORPHA:791, frequent)
- PDE6B: Retinitis pigmentosa (ORPHA:791, frequent)
- SPATA7: Retinitis pigmentosa (ORPHA:791, frequent)
- RPE65: Retinitis pigmentosa (ORPHA:791, frequent)
- COQ8B: Retinitis pigmentosa (ORPHA:791, frequent)
- CA4: Retinitis pigmentosa (ORPHA:791, frequent)
- TTC8: Retinitis pigmentosa (ORPHA:791, frequent)
- POLG: Autosomal dominant progressive external ophthalmoplegia (ORPHA:254892, frequent); Recessive mitochondrial ataxia syndrome (ORPHA:94125, frequent)
- NEK2: Retinitis pigmentosa (ORPHA:791, frequent)
- NRL (neural retina leucine zipper): Retinitis pigmentosa (ORPHA:791, frequent)
- IMPG2: Retinitis pigmentosa (ORPHA:791, frequent)
- PCYT1A (phosphate cytidylyltransferase 1A, choline): Spondylometaphyseal dysplasia-cone-rod dystrophy syndrome (ORPHA:85167, occasional)
- TPM2: Congenital fiber-type disproportion myopathy (ORPHA:2020, occasional)
- NEB: Intermediate nemaline myopathy (ORPHA:171433, occasional); Severe congenital nemaline myopathy (ORPHA:171430, occasional)
- CNGA1: Retinitis pigmentosa (ORPHA:791, frequent)
- MT-TV: MELAS syndrome (OMIM:540000)
- LAMA2: congenital merosin-deficient muscular dystrophy 1A (OMIM:607855, occasional)
- RGR: Retinitis pigmentosa (ORPHA:791, frequent)
- IMPG1: Retinitis pigmentosa (ORPHA:791, frequent)
- KLHL41: Intermediate nemaline myopathy (ORPHA:171433, occasional); Severe congenital nemaline myopathy (ORPHA:171430, occasional)
- ATXN7: Spinocerebellar ataxia type 7 (ORPHA:94147, frequent)
- NADK2: progressive encephalopathy with leukodystrophy due to DECR deficiency (OMIM:616034, 1/1)
- TRAF7: Meningioma (ORPHA:2495, occasional)
- TSPYL1: Sudden infant death-dysgenesis of the testes syndrome (ORPHA:168593, frequent)
- ATXN2: spinocerebellar ataxia type 2 (OMIM:183090)
- MYMK: Carey-Fineman-Ziter syndrome 1 (OMIM:254940)
- PDE6A: Retinitis pigmentosa (ORPHA:791, frequent)
- TPK1: childhood encephalopathy due to thiamine pyrophosphokinase deficiency (OMIM:614458, 1/5)
- GUK1: mitochondrial DNA depletion syndrome-21 (OMIM:621071, 1/1)
- MT-CO3: MELAS syndrome (OMIM:540000)
- RP1L1: Retinitis pigmentosa (ORPHA:791, frequent)
- ARHGEF18: Retinitis pigmentosa (ORPHA:791, frequent)
- MT-ATP6: Isolated ATP synthase deficiency (ORPHA:254913, very rare)
- DNM1L: Autosomal dominant optic atrophy, classic form (ORPHA:98673, frequent)
- SAG: Retinitis pigmentosa (ORPHA:791, frequent)
- TULP1: Retinitis pigmentosa (ORPHA:791, frequent)
- OFD1 (OFD1 centriole and centriolar satellite protein): Retinitis pigmentosa (ORPHA:791, frequent)
- PRPF3: Retinitis pigmentosa (ORPHA:791, frequent)
- PIEZO2: Gordon syndrome (OMIM:114300, 2/14); arthrogryposis- oculomotor limitation-electroretinal anomalies syndrome (OMIM:108145, 3/3); Arthrogryposis-oculomotor limitation-electroretinal anomalies syndrome (ORPHA:1154, very frequent)
- EARS2: leukoencephalopathy-thalamus and brainstem anomalies-high lactate syndrome (OMIM:614924)
- KRAS: linear nevus sebaceous syndrome (OMIM:163200, occasional)
- MT-CYB: MELAS syndrome (OMIM:540000)
- MT-TC: MELAS syndrome (OMIM:540000)
- FDXR: multiple mitochondrial dysfunctions syndrome 9B (OMIM:620887, 1/3)
- MT-TW: MELAS syndrome (OMIM:540000)
- SDHA (succinate dehydrogenase complex flavoprotein subunit A): mitochondrial complex II deficiency, nuclear type 1 (OMIM:252011)
- IDH3A: Retinitis pigmentosa (ORPHA:791, frequent)
- RRM1: progressive external ophthalmoplegia with mitochondrial dna deletions, autosomal recessive 6 (OMIM:620647, 5/5)
- NDUFS1: mitochondrial complex I deficiency, nuclear type 5 (OMIM:618226, 1/3)
- RNU6-9 (RNA, U6 small nuclear 9): Retinitis pigmentosa (ORPHA:791, frequent)
- PRPH2: Retinitis pigmentosa (ORPHA:791, frequent)
- KLHL7: Retinitis pigmentosa (ORPHA:791, frequent)
- NF2: Meningioma (ORPHA:2495, occasional)
- FSD1L: Retinitis pigmentosa (ORPHA:791, frequent)
- MTTP: Abetalipoproteinemia (ORPHA:14, very rare)
- DHDDS: Retinitis pigmentosa (ORPHA:791, frequent)
- LRAT: Retinitis pigmentosa (ORPHA:791, frequent)
- SMO: Meningioma (ORPHA:2495, occasional)
- MCM3AP: peripheral neuropathy, autosomal recessive, with or without impaired intellectual development (OMIM:618124, 1/4)
- CNGB1: Retinitis pigmentosa (ORPHA:791, frequent)
- IFT172: Retinitis pigmentosa (ORPHA:791, frequent)
- ZNF408: Retinitis pigmentosa (ORPHA:791, frequent)
- MT-ND5: MELAS syndrome (OMIM:540000)
- ATP5F1E: Isolated ATP synthase deficiency (ORPHA:254913, very rare)
- PIK3CA: Meningioma (ORPHA:2495, occasional)
- LMOD3: nemaline myopathy 10 (OMIM:616165, 6/21); Severe congenital nemaline myopathy (ORPHA:171430, occasional)
- ATP5F1D (ATP synthase F1 subunit delta): Isolated ATP synthase deficiency (ORPHA:254913, very rare)
- RNASEH1: progressive external ophthalmoplegia with mitochondrial DNA deletions, autosomal recessive 2 (OMIM:616479, 1/4)
- PLEC: Epidermolysis bullosa simplex with muscular dystrophy (ORPHA:257, very frequent)
- POMGNT1: Retinitis pigmentosa (ORPHA:791, frequent)
- ARL2BP: Retinitis pigmentosa (ORPHA:791, frequent)
- PRPF31: Retinitis pigmentosa (ORPHA:791, frequent)
- RDH12: Retinitis pigmentosa (ORPHA:791, frequent)
- PLXND1: Moebius syndrome (ORPHA:570, very frequent)
- CFAP20: Retinitis pigmentosa (ORPHA:791, frequent)
- AHI1: Retinitis pigmentosa (ORPHA:791, frequent)
- ATP5F1A: Isolated ATP synthase deficiency (ORPHA:254913, very rare)
- SLC7A14: Retinitis pigmentosa (ORPHA:791, frequent)
- BIN1: Autosomal recessive centronuclear myopathy (ORPHA:169186, occasional); myopathy, centronuclear, 2 (OMIM:255200, 1/4)
- KCND3: Spinocerebellar ataxia type 19/22 (ORPHA:98772, occasional)
- TOPORS: Retinitis pigmentosa (ORPHA:791, frequent)
- CRX: Retinitis pigmentosa (ORPHA:791, frequent)
- RP1: Retinitis pigmentosa (ORPHA:791, frequent)
- STUB1: Autosomal recessive cerebellar ataxia due to STUB1 deficiency (ORPHA:412057, occasional)
- PRCD: Retinitis pigmentosa (ORPHA:791, frequent)
- TUB: Retinitis pigmentosa (ORPHA:791, frequent)
- CHRNB1: congenital myasthenic syndrome 2A (OMIM:616313, 1/1)
- GBA1: Gaucher disease-ophthalmoplegia-cardiovascular calcification syndrome (ORPHA:2072, occasional); Gaucher disease type 3 (ORPHA:77261, very frequent); Gaucher disease type II (OMIM:230900, 1/2); 1 more
- SAXO6: Retinitis pigmentosa (ORPHA:791, frequent)
- MT-TH: MELAS syndrome (OMIM:540000)
- PSAP: Atypical Gaucher disease due to saposin C deficiency (ORPHA:309252, occasional)
- NR2E3: Retinitis pigmentosa (ORPHA:791, frequent)
- ITGA7: Congenital fiber-type disproportion myopathy (ORPHA:2020, occasional)
- MYO9A: myasthenic syndrome, congenital, 24, presynaptic (OMIM:618198)
- GPR101: Acromegaly (ORPHA:963, occasional)
- RHO: Retinitis pigmentosa (ORPHA:791, frequent)
- HNRNPA2B1: oculopharyngeal muscular dystrophy 2 (OMIM:620460, 11/11)
- PABPN1: Oculopharyngeal muscular dystrophy (ORPHA:270, very frequent)
- MT-TK: MELAS syndrome (OMIM:540000)
- BEST1: Retinitis pigmentosa (ORPHA:791, frequent)
- RYR1 (ryanodine receptor 1): Autosomal recessive centronuclear myopathy (ORPHA:169186, occasional); Congenital myopathy with myasthenic-like onset (ORPHA:424107, very rare); Central core disease (ORPHA:597, occasional)
- COL4A2: autosomal recessive brain small vessel disease 2B (OMIM:621414, 1/1)
- DHX38 (DEAH-box helicase 38): Retinitis pigmentosa (ORPHA:791, frequent)
- SLC9A6: Christianson syndrome (OMIM:300243); Christianson syndrome (ORPHA:85278, frequent)
- NOTCH2NLC: Neuronal intranuclear inclusion disease (ORPHA:2289, frequent); oculopharyngodistal myopathy 3 (OMIM:619473, 7/7)
- MT-TS2: MELAS syndrome (OMIM:540000)
- REEP6: Retinitis pigmentosa (ORPHA:791, frequent)
- RNU6-1: Retinitis pigmentosa (ORPHA:791, frequent)
- RLBP1: Retinitis pigmentosa (ORPHA:791, frequent)
- SLC18A3: congenital myasthenic syndrome 21 (OMIM:617239, 2/2)
- MTRFR: Combined oxidative phosphorylation defect type 7 (ORPHA:254930, frequent); combined oxidative phosphorylation defect type 7 (OMIM:613559, 1/3); Autosomal recessive spastic paraplegia type 55 (ORPHA:320375, occasional)
- RNU6-2: Retinitis pigmentosa (ORPHA:791, frequent)
- HRAS: linear nevus sebaceous syndrome (OMIM:163200, occasional)
- ADA2 (adenosine deaminase 2): deficiency of adenosine deaminase 2 (OMIM:615688)
- ATPAF2: Isolated ATP synthase deficiency (ORPHA:254913, very rare)
- PDE6G: Retinitis pigmentosa (ORPHA:791, frequent)
- AGBL5: Retinitis pigmentosa (ORPHA:791, frequent)
- TGM6: Spinocerebellar ataxia type 35 (ORPHA:276193)
- ADPRS: neurodegeneration, childhood-onset, stress-induced, with variable ataxia and seizures (OMIM:618170, 1/11)
- RP2: Retinitis pigmentosa (ORPHA:791, frequent)
- TTN: Autosomal recessive centronuclear myopathy (ORPHA:169186, occasional)
- TERT: Meningioma (ORPHA:2495, occasional)
- SELENON: Congenital fiber-type disproportion myopathy (ORPHA:2020, occasional)
- ABCA4: Retinitis pigmentosa (ORPHA:791, frequent)
- MYL2: Congenital fiber-type disproportion myopathy (ORPHA:2020, occasional)
- AKT1: Meningioma (ORPHA:2495, occasional)
- INPP4A: neurodevelopmental disorder with growth impairment, quadriparesis, and poor or absent speech (OMIM:621354, 1/17)
- PRPF6: Retinitis pigmentosa (ORPHA:791, frequent)
- CFAP418: Retinitis pigmentosa (ORPHA:791, frequent)
- HACD1: Congenital fiber-type disproportion myopathy (ORPHA:2020, occasional)
- RNU4-2 (RNA, U4 small nuclear 2): Retinitis pigmentosa (ORPHA:791, frequent)
- RP9: Retinitis pigmentosa (ORPHA:791, frequent)
- FA2H: Autosomal recessive spastic paraplegia type 35 (ORPHA:171629, very rare)
- USH2A: Retinitis pigmentosa (ORPHA:791, frequent)
- POLG2: Autosomal dominant progressive external ophthalmoplegia (ORPHA:254892, frequent)
- MT-ATP8: Isolated ATP synthase deficiency (ORPHA:254913, very rare)
- TWNK: Autosomal dominant progressive external ophthalmoplegia (ORPHA:254892, frequent); Infantile-onset spinocerebellar ataxia (ORPHA:1186, very frequent); Perrault syndrome 5 (OMIM:616138); 1 more
- PDGFB: Meningioma (ORPHA:2495, occasional)
- MERTK: Retinitis pigmentosa (ORPHA:791, frequent)
- MT-TF: MELAS syndrome (OMIM:540000)
- CACNA1S: congenital myopathy 18 (OMIM:620246, 4/11)
- FAM161A: Retinitis pigmentosa (ORPHA:791, frequent)
- CHRNA1: myasthenic syndrome, congenital, 1A, slow-channel (OMIM:601462)
- SNRNP200: Retinitis pigmentosa (ORPHA:791, frequent)
- JPH1: congenital myopathy 25 (OMIM:620964, 3/3)
- EYS: Retinitis pigmentosa (ORPHA:791, frequent)
- TPM3: Intermediate nemaline myopathy (ORPHA:171433, occasional); Congenital fiber-type disproportion myopathy (ORPHA:2020, occasional); congenital myopathy 4A, autosomal dominant (OMIM:255310)
- ARL3: Retinitis pigmentosa (ORPHA:791, frequent)
- ATP5MK: Isolated ATP synthase deficiency (ORPHA:254913, very rare); mitochondrial complex 5 (ATP synthase) deficiency, nuclear type 6 (OMIM:618683, 2/4)
- BBS1: Retinitis pigmentosa (ORPHA:791, frequent)
- IDH3B: Retinitis pigmentosa (ORPHA:791, frequent)
- SPEG: Autosomal recessive centronuclear myopathy (ORPHA:169186, occasional); myopathy, centronuclear, 5 (OMIM:615959, 1/3)
- MT-TL1: MELAS syndrome (OMIM:540000)
- AIP: Acromegaly (ORPHA:963, occasional)
- AHR: Retinitis pigmentosa (ORPHA:791, frequent)
- CLRN1: Retinitis pigmentosa (ORPHA:791, frequent)
- BAP1: Meningioma (ORPHA:2495, occasional)
- SLC25A4: Autosomal dominant progressive external ophthalmoplegia (ORPHA:254892, frequent)
- PPIB: Autosomal dominant optic atrophy, classic form (ORPHA:98673, frequent)
- MAK: Retinitis pigmentosa (ORPHA:791, frequent)
- CDHR1: Retinitis pigmentosa (ORPHA:791, frequent)
- IMPDH1: Retinitis pigmentosa (ORPHA:791, frequent)
- MUSK: congenital myasthenic syndrome 9 (OMIM:616325, 6/6)
- HGSNAT: Retinitis pigmentosa (ORPHA:791, frequent)
- SUFU: Meningioma (ORPHA:2495, occasional)
- SEMA4A: Retinitis pigmentosa (ORPHA:791, frequent)
- KLHL40: Severe congenital nemaline myopathy (ORPHA:171430, occasional)
- ACTA1: Intermediate nemaline myopathy (ORPHA:171433, occasional); Severe congenital nemaline myopathy (ORPHA:171430, occasional); Congenital fiber-type disproportion myopathy (ORPHA:2020, occasional)
- MICU1: Proximal myopathy with extrapyramidal signs (ORPHA:401768, occasional)
- NAXD: NAD(P)HX dehydratase deficiency (ORPHA:555402, occasional); NAD(P)HX dehydratase deficiency (OMIM:618321, 2/6)
- MT-CO2: MELAS syndrome (OMIM:540000)
- RPGR: Retinitis pigmentosa (ORPHA:791, frequent)
- BBS2: Retinitis pigmentosa (ORPHA:791, frequent)

Genes in whose patients this phenotype was looked for and not seen (1):
- TUBA4A (tubulin alpha 4a): congenital myopathy 26 (OMIM:621225, 0/2)

Further genes annotated to more specific terms (59):
ABCD3, ACADS, APTX, ATG7, ATXN1, ATXN3, C1QBP, CDH23, CDKL5, COL25A1, DGUOK, DNA2, DNM2, FRG1, GABBR2, GIPC1, GRIN1, HPDL, KIF21A, LIG3, LRP12, LYRM7, MECP2, MEN1, MFF,
MGME1, MT-ND4, MT-TN, MT-TT, MTM1, MTMR14, MYF5, MYF6, NDUFAF2, NFU1, NSUN3, NTNG1, NUTM2B-AS1, PHOX2A, POLRMT, RILPL1, ROBO3, SALL4, SDHAF1, SDHB, SDHD, SLC19A3, SLC52A3, SMC1A, STIM1,
TAMM41, TK2, TMEM67, TOP3A, TUBA1A, TUBB2B, TUBB3, TYMP, VARS2
